Gene set: Hereditary Bundle Branch System Defect
Species: Homo sapiens
Database: Harmonizome dataset DisGeNET Gene-Disease Associations
Link: https://www.disgenet.org/browser/0/1/0/C1879286
Set type: disease
Association: gene-disease associations curated from genetic association studies
Measurement: genetic association by data aggregation from genome-wide association and other genetic association studies

Genes (7):
SCN1B TRPM4 DSP KCNA7 NKX2-5 NPRL3 SCN5A
